Organism: Mus musculus
Source: miEAA, miRWalk GO mature

microRNAs (6):
mmu-let-7b-5p mmu-miR-297a-5p mmu-miR-136-5p mmu-miR-181a-5p mmu-miR-324-3p mmu-miR-216a-5p

microRNA set: GO0070934 crd mediated mrna stabilization
